Organism: Homo sapiens
Source: Rat Genome Database disease ontology annotations
Evidence codes: IAGP association of genotype and phenotype

Genes annotated directly (1):
- CD3D (CD3 delta subunit of T-cell receptor complex): IAGP from ClinVar; IAGP from OMIM; IAGP from ClinVar PMID:14602880; 3 more

Disease: immunodeficiency 19
A severe combined immunodeficiency characterized by onset in early infancy of recurrent bacterial, viral, and fungal infections with a T cell-negative, B cell-positive, natural killer cell-positive immune cell phenotype that has material basis in homozygous or compound heterozygous mutation in the CD3D gene on chromosome 11q23.3.
Identifier: DOID:0111972
Synonyms: CD3-delta deficiency; IMD19; SCID T cell-negative, B cell-positive, NK cell-positive; severe combined immunodeficiency 19; severe combined immunodeficiency, T-cell-negative, B-cell-positive, NK-cell-positive
Parent terms: is a autosomal recessive disease; is a severe combined immunodeficiency
